# negative regulation of DNA-templated transcription initiation

Organism: Homo sapiens
Source: Gene Ontology annotations
Aspect: biological process
Evidence codes: IDA direct assay

Any process that stops, prevents, or reduces the frequency, rate or extent of DNA-templated transcription initiation.

Genes annotated directly (1):
- THRA (thyroid hormone receptor alpha): involved in, IDA PMID:8524305

Further genes annotated to more specific terms (13):
- HMGB1 (high mobility group box 1)
- MYC (MYC proto-oncogene, bHLH transcription factor)
- DR1 (down-regulator of transcription 1)
- ZNF451 (zinc finger protein 451)
- DRAP1 (DR1 associated protein 1)
- HEY2 (hes related family bHLH transcription factor with YRPW motif 2)
- NCOR2 (nuclear receptor corepressor 2)
- CTNNBIP1 (catenin beta interacting protein 1)
- SIN3A (SIN3 transcription regulator family member A)
- SUMO1 (small ubiquitin like modifier 1)
- SIN3B (SIN3 transcription regulator family member B)
- HDAC3 (histone deacetylase 3)
- NCOR1 (nuclear receptor corepressor 1)

Identifier: GO:2000143
Synonyms: negative regulation of DNA-dependent transcription, initiation; negative regulation of DNA-templated transcription, initiation; negative regulation of initiation of DNA-dependent transcription; negative regulation of transcription initiation, DNA-dependent
Parent terms: is a negative regulation of DNA-templated transcription; is a regulation of DNA-templated transcription initiation
Regulates: negatively regulates DNA-templated transcription initiation
Child terms with annotated genes: negative regulation of transcription initiation by RNA polymerase II (14)
